Gene set: PMC4548914-12866 2015 508 MOESM2 ESM.xlsx-GLU Vs LAC LAC up-ID
Species: Homo sapiens
Database: Enrichr library Rummagene signatures
Study: PMC4548914
Set type: gene sets mined from supplementary tables of open-access papers
Resource: https://rummagene.com/

Labelled up (88):
- ADPRM (ADP-ribose/CDP-alcohol diphosphatase, manganese dependent)
- ANKRD1 (ankyrin repeat domain 1)
- ANKRD22 (ankyrin repeat domain 22)
- ARG2 (arginase 2)
- ARRDC4 (arrestin domain containing 4)
- ATF3 (activating transcription factor 3)
- BIRC3 (baculoviral IAP repeat containing 3)
- BTG3 (BTG anti-proliferation factor 3)
- C8B (complement C8 beta chain)
- CCL20 (C-C motif chemokine ligand 20)
- CCN1 (cellular communication network factor 1)
- CDK5R2 (cyclin dependent kinase 5 regulatory subunit 2)
- COX7A2 (cytochrome c oxidase subunit 7A2)
- COX7A2P2 (cytochrome c oxidase subunit 7A2 pseudogene 2)
- CXCL1 (C-X-C motif chemokine ligand 1)
- CXCL2 (C-X-C motif chemokine ligand 2)
- CXCL3 (C-X-C motif chemokine ligand 3)
- DDIT3 (DNA damage inducible transcript 3)
- DNAAF4 (dynein axonemal assembly factor 4)
- DSG1 (desmoglein 1)
- DSG3 (desmoglein 3)
- EGR3 (early growth response 3)
- EGR4 (early growth response 4)
- EIF1 (eukaryotic translation initiation factor 1)
- F13B (coagulation factor XIII B chain)
- GABRG2 (gamma-aminobutyric acid type A receptor subunit gamma2)
- GASK1A (golgi associated kinase 1A)
- HINT1 (histidine triad nucleotide binding protein 1)
- HMGN5 (high mobility group nucleosome binding domain 5)
- HSD17B3 (hydroxysteroid 17-beta dehydrogenase 3)
- IL36G (interleukin 36 gamma)
- IL6 (interleukin 6)
- KLRB1 (killer cell lectin like receptor B1)
- KLRC2 (killer cell lectin like receptor C2)
- KLRC4 (killer cell lectin like receptor C4)
- LHFPL1 (LHFPL tetraspan subfamily member 1)
- NCF4 (neutrophil cytosolic factor 4)
- NIPSNAP3A (nipsnap homolog 3A)
- NIPSNAP3B (nipsnap homolog 3B)
- NNMT (nicotinamide N-methyltransferase)
- NR4A1 (nuclear receptor subfamily 4 group A member 1)
- NR4A2 (nuclear receptor subfamily 4 group A member 2)
- NR4A3 (nuclear receptor subfamily 4 group A member 3)
- NRN1 (neuritin 1)
- NUAK2 (NUAK family kinase 2)
- OSCP1 (organic solute carrier partner 1)
- PLA2G4A (phospholipase A2 group IVA)
- PLK2 (polo like kinase 2)
- PLSCR5 (phospholipid scramblase family member 5)
- RCAN1 (regulator of calcineurin 1)
- RFESD (Rieske Fe-S domain containing)
- RND3 (Rho family GTPase 3)
- RNF212B (ring finger protein 212B)
- RPL22L1 (ribosomal protein L22 like 1)
- RPL27 (ribosomal protein L27)
- RPL31 (ribosomal protein L31)
- RPL34 (ribosomal protein L34)
- RPL35A (ribosomal protein L35a)
- RPL39 (ribosomal protein L39)
- RPL9 (ribosomal protein L9)
- RPS13 (ribosomal protein S13)
- RPS15A (ribosomal protein S15a)
- RPS18 (ribosomal protein S18)
- RPS21 (ribosomal protein S21)
- RPS23 (ribosomal protein S23)
- RPS25 (ribosomal protein S25)
- RPS27A (ribosomal protein S27a)
- RPS29 (ribosomal protein S29)
- RPS3A (ribosomal protein S3A)
- S100G (S100 calcium binding protein G)
- SAT1 (spermidine/spermine N1-acetyltransferase 1)
- SELENOK (selenoprotein K)
- SERF1A (small EDRK-rich factor 1A)
- SERF1B (small EDRK-rich factor 1B)
- SERPINB2 (serpin family B member 2)
- SLN (sarcolipin)
- SPP1 (secreted phosphoprotein 1)
- SPRR1B (small proline rich protein 1B)
- STEAP1 (STEAP family member 1)
- STEAP1B (STEAP family member 1B)
- TCIM (transcriptional and immune response regulator)
- TFPI2 (tissue factor pathway inhibitor 2)
- TINAG (tubulointerstitial nephritis antigen)
- TMEM258 (transmembrane protein 258)
- TRIM63 (tripartite motif containing 63)
- TVP23A (trans-golgi network vesicle protein 23 homolog A)
- UCP1 (uncoupling protein 1)
- ZFP42 (ZFP42 zinc finger protein)
